Organism: Canis lupus familiaris
Source: Gene Ontology annotations
Aspect: molecular function
Evidence codes: IBA biological aspect of ancestor; IEA electronic annotation

Genes annotated directly (3):
- LOC606974 (UDP-N-acetylhexosamine pyrophosphorylase-like protein 1): enables, IBA; IEA
- LOC607011 (UDP-N-acetylhexosamine pyrophosphorylase-like protein 1): enables, IBA; IEA
- UAP1: enables, IEA

GO term: UDP-N-acetylglucosamine diphosphorylase activity
Catalysis of the reaction: N-acetyl-alpha-D-glucosamine 1-phosphate + UTP = diphosphate + UDP-N-acetyl-alpha-D-glucosamine.
Identifier: GO:0003977
Synonyms: UDP-N-acetylglucosamine pyrophosphorylase activity
Parent terms: is a uridylyltransferase activity
